Set: HKR1 human tf ARCHS4 coexpression
Species: Homo sapiens
Database: Enrichr library ARCHS4 TFs Coexp
Set type: genes whose expression correlates most with the named gene across public RNA-seq samples
Resource: http://amp.pharm.mssm.edu/archs4

Genes (299):
ABCA9, ABCB9, ABCC9, AC007040.11, AC025335.1, AC073065.3, AC110926.4, AC111200.2, ACBD7, ACOT11, ACOXL, ADAMTSL3, ADGRD2, AGO3, AL049794.1, AL353898.1, ALDH7A1P1, ALG14, AMD1P4, AMN1, ANKRD6, AP006285.1, AP006285.2, AP1S3, AP4S1,
ASB3, ATP1A4, BCAS4, BNIP3P28, C12orf60, C12orf76, C15orf40, C2CD3, C2orf81, C2orf92, C4orf36, CA5A, CATSPER2, CATSPERB, CATSPERG, CCDC122, CCDC125, CCDC180, CCDC30, CCNB3P1, CCT6B, CDHR4, CDKL5, CFAP69, CFAP74,
CFAP92, CFAP97D1, CHRNA7, CHST12, CHST6, CIBAR1P2, CLCN2, CLCNKA, CLEC18A, CMB9-22P13.1, CNKSR3, COMMD3, CROCCP3, CRPPA, CRX, CRYBB2P1, CTB-134H23.3, CTC-281F24.3, CTD-2521M24.4, CWF19L1, CYB5R5, CYSLTR1, DDX25, DDX50P1, DHFR2,
DISP2, DMAC2L, DOCK8-AS1, EFCAB11, EFCAB12, EGFL8, F2RL3, FAM153B, FAM153CP, FAM221A, FAM228B, FBXL18, FBXL20, FBXO48, FTO, FYB2, GALR1, GEMIN6, GIPR, GLB1L3, GSG1, GSTO2, GSTT4, GTF2IRD2, GYG2P1,
HCAR1, HERC2P5, HERC2P8, HINFP, HMGB1P39, HMGB1P8, HYKK, HYPK, IDO2, IHO1, INGX, IRGQ, IZUMO2, KB-1980E6.2, KCNA7, KCNG4, KIAA1210, KIR3DX1, LA16C-431H6.6, LDHBP1, LINC02210, LINC03042, LRMDA, LRRC36, LRRC74B,
LRTOMT, LYPD5, MANSC1, MAS1, MCF2L2, MDS2, MED15P9, METTL21A, METTL2B, MGC2752, MORN3, MPLKIP, MPV17L, MRPS17P1, MTFR1L, MTND1P10, MTND4P30, NDE1P2, NEK5, NFX1, NMNAT1, NOL8P1, NPFFR1, NUGGC, ODF2L,
OLA1P2, OLA1P3, OPHN1, OR7D2, OR7E94P, ORC4, ORC6, PAAF1, PBOV1, PCBD2, PCDHA4, PCDHA9, PCDHB1, PCDHGA8, PDCD6IPP2, PDE4C, PEX26, PGBD4, PKD1L2, PLA2G4C, PLEKHD1, POLR2J3, PRSS27, PSPN, PTGES3L,
PTPN20, RASEF, RGPD5, RILPL1, RNFT2, RP11-111M22.2, RP11-153I24.5, RP11-153M7.3, RP11-15G8.1, RP11-169L17.3, RP11-208P4.1, RP11-231P20.2, RP11-270M14.1, RP11-286N22.8, RP11-294O2.1, RP11-2I17.1, RP11-2J18.1, RP11-307A17.2, RP11-339B9.1, RP11-365F18.3, RP11-484L7.2, RP11-586D19.1, RP11-77H9.1, RP1L1, RP4-701O16.5,
RP5-1000K24.2, RPL21P44, RPP14, RPS11P6, RPS6KA5, RRN3P1, SAG, SENP6, SLC25A16, SLC26A8, SLC27A5, SLC30A2, SLC35E3, SLC52A1, SLC60A2, SLC9A4, SNRNP35, SPACA6, SPATA6L, SPC25, SPIRE2, SPRYD4, STK33, SUCLA2, TAF8,
TCEANC2, TERB1, TLCD2, TLCD3B, TMC7, TMEM105, TMEM116, TMEM145, TMEM192, TMEM212, TMEM213, TMEM236, TMEM266, TMEM44, TMEM78, TOGARAM2, TRAF3IP2, TRIM72, TRIM73, TSLIG3C, TSPAN10, TTF1, U2AF1L4, WDPCP, WDR19,
WDR73, WTIP, XKR9, YWHAQP5, ZBTB25, ZBTB8A, ZBTB8B, ZC3H8, ZFP14, ZKSCAN3, ZNF169, ZNF26, ZNF283, ZNF333, ZNF347, ZNF382, ZNF383, ZNF385C, ZNF397, ZNF419, ZNF440, ZNF445, ZNF486, ZNF506, ZNF556,
ZNF562, ZNF570, ZNF583, ZNF587, ZNF665, ZNF667, ZNF674, ZNF70, ZNF713, ZNF716, ZNF766, ZNF774, ZNF785, ZNF791, ZNF793, ZNF8, ZNF814, ZNF844, ZNF850, ZNF891, ZNF90P3, ZNF969P, ZNF99, ZYG11A
